GO term: S-(hydroxymethyl)glutathione dehydrogenase [NAD(P)+] activity
Species: Arabidopsis thaliana
Database: Gene Ontology annotations
Description: Catalysis of the reaction: S-(hydroxymethyl)glutathione + NAD(P)+ = S-formylglutathione + NAD(P)H + H+.
Identifier: GO:0051903
Parent terms: is a oxidoreductase activity, acting on the CH-OH group of donors, NAD or NADP as acceptor
Child terms with annotated genes: S-(hydroxymethyl)glutathione dehydrogenase (NADP+) activity (8); S-(hydroxymethyl)glutathione dehydrogenase (NAD+) activity (8)
Aspect: molecular function
Evidence codes: IBA biological aspect of ancestor; IDA direct assay; IEA electronic annotation

Genes annotated directly (1):
- HOT5 (GroES-like zinc-binding dehydrogenase family protein): enables, IDA PMID:12913179; IDA PMID:8944774; IDA PMID:9215914; IEA; 1 more

Genes annotated directly: enables, IBA (8):
AT5G42250 AT1G32780 AT5G24760 AT1G64710 AT4G22110 AT1G22440 AT1G22430 ADH1
